Gene list: TG(22:0/20:4(5Z,8Z,11Z,14Z)/22:2(13Z,16Z))
Species: Homo sapiens
Database: Harmonizome dataset HMDB Metabolites of Enzymes
Link: http://www.hmdb.ca/metabolites/HMDB46746
Set type: metabolite
Association: protein-metabolite associations by manual literature curation
Measurement: association by literature curation

Genes (34):
P4HB APOA5 LIPC LIPE CEL APOE MOGAT1 APOB MOGAT3 PNLIPRP2 DGAT1 LIPF APOC3 PNLIP CPT1B APOA1 SLC27A1 MGLL LIPG CPT2 LPL PNLIPRP1 PNPLA3 CETP APOA4
PNPLA4 MOGAT2 CPT1A MTTP CD36 PLB1 LIPA CES1 DGAT2
